microRNA set: FUT2
Species: Homo sapiens
Database: miEAA, miRTarBase mature

microRNAs (45):
- hsa-miR-122b-3p
- hsa-miR-1245a
- hsa-miR-1273h-5p
- hsa-miR-15b-5p
- hsa-miR-1827
- hsa-miR-21-3p
- hsa-miR-30b-3p
- hsa-miR-30c-1-3p
- hsa-miR-30c-2-3p
- hsa-miR-3122
- hsa-miR-3176
- hsa-miR-3620-3p
- hsa-miR-3689a-3p
- hsa-miR-3689b-3p
- hsa-miR-3689c
- hsa-miR-383-3p
- hsa-miR-3913-5p
- hsa-miR-3922-3p
- hsa-miR-3929
- hsa-miR-4478
- hsa-miR-450a-1-3p
- hsa-miR-4649-3p
- hsa-miR-4722-5p
- hsa-miR-4757-5p
- hsa-miR-4768-3p
- hsa-miR-500a-5p
- hsa-miR-504-5p
- hsa-miR-5693
- hsa-miR-640
- hsa-miR-6513-5p
- hsa-miR-665
- hsa-miR-6744-3p
- hsa-miR-6746-5p
- hsa-miR-6771-5p
- hsa-miR-6779-5p
- hsa-miR-6780a-5p
- hsa-miR-6788-5p
- hsa-miR-6808-5p
- hsa-miR-6878-3p
- hsa-miR-6893-5p
- hsa-miR-7160-5p
- hsa-miR-7977
- hsa-miR-8079
- hsa-miR-887-5p
- hsa-miR-940
